# BATF (basic leucine zipper ATF-like transcription factor)

Organism: Homo sapiens
Source: ChEA3 tissue library, osteoblast
Content: genes co-expressed with the factor in samples of this tissue

Co-expressed genes (300):
IL12A, RFLNA, SNX10, CEACAMP10, MOSPD1, PNPLA3, NBEAP1, RP11-109G23.1, RP11-241F15.9, KCTD4, ZNF622, C7, ZPR1P1, BEX1, RALA, ANKEF1, CNIH3, SP140, SNAP25, EPHX4, TM4SF19, FAM117A, LACTB, CD36, RPS4XP2,
RP1-34B20.4, PEBP1, MARCHF11, TIMM8AP1, PGAM1P1, IDO1, CXCL9, NAP1L2, IL1B, FRMD5, SOX17, VDAC1P10, ODAPH, CXADR, RP1-253B10.1, FTH1P20, PPP1R7, RP11-407A16.1, CCNO, TFEC, RRAGD, C3orf85, EGFL7, ATP6V1E1, RP13-977E11.1,
EHF, RXFP3, ALG1L14P, APOOP4, ARF4P4, B4GALNT2P1, BNIP3P23, CCNHP1, CFTRP1, CTD-2049O17.1, MRPS35P2, MTCYBP11, OR2L6P, OR2V1, OR5H7P, RBM48P1, RP11-210L7.1, RP11-265D20.1, RP11-342A23.1, RP11-585K6.2, RP11-856M7.7, AC063979.1, ASH2LP1, NDUFS5P2, OR13C5,
RP11-325O24.1, RP11-440D17.2, RP11-151H2.1, CTD-2320J21.1, CFL1P7, CTD-2309H9.4, GSTA11P, QTRT1P1, RP11-790I12.4, TRBV24OR9-2, OOSP1, CLEC19A, IL36B, RFPL4A, AC018512.1, QPCTL, AC073135.7, SEPTIN14P13, SEPTIN14P3, SEPT14P9, TRBV30, RNASEK, DIRC1, PTRH1, IL36RN,
RPL13AP20, PNLIPRP3, CUBNP2, SPRR2A, CNOT4P1, RP11-419M24.4, DCDC2C, AKR1C5P, SMYD3, MORC1, IMMP1LP2, ENTHD1, PHOSPHO1, ATP6V0A4, MEMO1P4, GUCA1C, SPANXN3, HSPD1P14, HTR2C, IL36A, CTSS, CEACAMP7, FBXL16, ATP6V1F, MOK,
RP11-261B23.1, AC009518.3, RP11-383B24.3, VIPR1, OR9I2P, RP11-84O12.3, OOSP2, MTHFD2P3, RP11-299H22.3, RAP1GAP, VAC14, OCIAD2, CYLC1, MTATP6P31, OR4C15, RP11-131O15.2, FOLR3, SPR, OR10J3, MTND4P5, ACSF2, SOD1P3, CYSTM1, HMGB3P8, BICDL1,
RGS3, FTH1P8, RP11-1281K21.1, RSPH1, GLRX, CYP11B2, KCNA3, SAT1, AC009237.8, HDAC9, GBA1, GCM1, NPC2, HCN4, SPANXB1, FTH1P6, GLMP, RP11-747H12.1, GM2A, CPNE7, OR10Y1P, TRIM51HP, MILR1, SLC25A48, ATP6V1H,
CTD-2028E8.1, SERPINA9, DUSP3, RP11-241F15.7, SUGCT, PNPO, SUN3, FAM110D, FTH1P7, SCIN, CELF4, ZNF175, KRTAP2-4, KAAG1, RP11-178H8.3, UXS1, CXCL11, MTCO3P24, H2AC18, MPV17, ARHGAP18, RPL17P12, SMCO3, STX3, SUPT20HL2,
AP1S1, AC013410.1, TFPT, ADAMDEC1, ATP6V0D2, HSD17B14, CCRL2, HRK, SERPINB2, NKX3-1, H2BC12, MUC7, SYT3, PCDHA13, RP11-81A22.5, AC145212.1, RP11-14K2.1, MGST3, CPA3, SLC22A9, PTPRE, TANGO2, RPEP6, LY96, RP11-93L14.1,
ARHGAP22, CCL3L3, HTRA2, GET4, THEM7P, RP11-521D12.4, FTH1P5, POU2F2, BP-21264C1.1, PTPRR, SLC45A2, PTRH2, TRAPPC3, HPCAL1, WBP2, ANKRD34B, ASPNAT, RP11-118B18.3, PRNP, B3GAT3, ERC2, RABGGTA, GLA, OR2L13, OR7E38P,
FGF12, ANKRD30BP1, CDK5, CCL3L1, AC241585.1, CASP4, QDPR, CELF5, SOD1P2, CTSK, OR4A16, AC010731.4, DNAJC30, SLC25A3P1, SPCS2P4, FLVCR2, SNX18P26, MTX1, H3C4, SDSL, SMUG1, NEU1, CYB561A3, CLCA3P, CD163L1,
OR13G1, GRIA4, ATP6V0E1, CTSH, FBP1, ZNF66, LYSET, SIGLEC9, RP3-455H14.1, DBX1, NANOGP7, RP11-1396O13.2, GABARAP, PDLIM4, RP11-241F15.1, KIF1A, RPL21P135, GPIHBP1, SNX18P3, ADAM21, TSGA10, GNPDA1, CCL3, DCBLD2, SMIM29
